Organism: Danio rerio
Source: Alliance of Genome Resources curated wild-type expression
Aspect: zebrafish anatomy

Genes expressed here (10):
- adgrl3.1 (adhesion G protein-coupled receptor L3.1): (Adult, RNA in situ) PMID:22508465
- atp6v0cb (ATPase H+ transporting V0 subunit cb): (Pharyngula:Prim-5, RNA in situ) PMID:20839327
- ckbb (creatine kinase, brain b): (Pharyngula:Prim-5, RNA in situ) PMID:11731259
- dkk3a (dickkopf WNT signaling pathway inhibitor 3a): (Larval:Protruding-mouth, RNA in situ) PMID:21889616
- gap43 (growth associated protein 43): (Adult, RNA in situ) PMID:16098761
- kiss1ra (KISS1 receptor a): (Adult, immunohistochemistry) PMID:31471710
- l1camb (L1 cell adhesion molecule, paralog b): (Adult, RNA in situ) PMID:16098761
- myo10l1 (myosin X, like 1): (Pharyngula:Prim-15, RNA in situ) PMID:18078791; (Pharyngula:Prim-5, RNA in situ) PMID:18078791
- myo5aa (myosin VAa): (Pharyngula:Prim-5, RNA in situ) PMID:18078791; (Segmentation:14-19 somites, RNA in situ) PMID:18078791
- spred2b (sprouty related EVH1 domain containing 2b): (Adult, RNA in situ) PMID:27427471

Structure: nucleus of the medial longitudinal fasciculus medulla oblongata
Identifier: ZFA:0000815
Parent terms: is a hindbrain nucleus; part of medulla oblongata
